Phenotype: mitochondrial distribution: abnormal
Species: Candida albicans SC5314
Database: Candida Genome Database phenotype annotations
Description: The localization and placement of mitochondria within a cell or between separating cells.

Genes whose perturbation gives this phenotype (2):
- SAM37 (SAM complex subunit): null, homozygous diploid, classical genetics PMID:22286093
- HMI1 (ATP-dependent 3'-5' DNA helicase): null, homozygous diploid, classical genetics PMID:17311590
